Organism: Macaca mulatta
Source: Gene Ontology annotations
Aspect: biological process
Evidence codes: IEA electronic annotation; ISS sequence or structural similarity

Genes annotated directly (1):
- SOX9 (SRY-box transcription factor 9): involved in, IEA; ISS

Further genes annotated to more specific terms (3):
ATF2, RARG, NPPC

GO term: chondrocyte differentiation involved in endochondral bone morphogenesis
The process in which a chondroblast acquires specialized structural and/or functional features of a chondrocyte that will contribute to the development of a bone. A chondrocyte is a polymorphic cell that forms cartilage.
Identifier: GO:0003413
Parent terms: is a chondrocyte differentiation; part of cartilage development involved in endochondral bone morphogenesis
Child terms with annotated genes: growth plate cartilage chondrocyte differentiation (4); chondrocyte development involved in endochondral bone morphogenesis (2)
